GO term: pyrimidine nucleobase transmembrane transport
Species: Mus musculus
Database: Gene Ontology annotations
Description: The process in which pyrimidine is transported across a membrane.
Identifier: GO:1904082
Parent terms: is a pyrimidine nucleobase transport; is a pyrimidine-containing compound transmembrane transport
Child terms with annotated genes: uracil transmembrane transport (3)
Aspect: biological process
Evidence codes: IEA electronic annotation; ISO sequence orthology; ISS sequence or structural similarity

Genes annotated directly (2):
- Slc29a1 (solute carrier family 29 (nucleoside transporters), member 1): involved in, ISS; IEA; ISO
- Slc29a3 (solute carrier family 29 (nucleoside transporters), member 3): involved in, ISS; IEA; ISO

Further genes annotated to more specific terms (1):
Slc29a2
